Organism: Homo sapiens
Source: miEAA, miRPathDB GO Cellular component mature

microRNAs (6):
- hsa-miR-155-5p
- hsa-miR-1914-3p
- hsa-miR-423-5p
- hsa-miR-5194
- hsa-miR-6734-5p
- hsa-miR-6738-5p

microRNA set: cortical endoplasmic reticulum
